Set: Lissencephaly
Species: Homo sapiens
Database: Harmonizome dataset DISEASES Text-mining Gene-Disease Association Evidence Scores 2025
Description: A congenital nervous system abnormality characterized by the absence of folds in the cerebral cortex and caused_by defective neuronal migration during the 12th to 24th weeks of gestation. (Human Disease Ontology, DOID_0050453)
Set type: disease
Association: gene-disease associations from automated text-mining of biomedical literature
Measurement: association by text-mining

Genes (762):
PAFAH1B1, NDEL1, TUBA1A, NDE1, DCX, RELN, ARX, TUBB2B, POMGNT1, POMT1, GPR101, POMT2, RMND5A, DAG1, TUBG1, WDR62, FKTN, NUDC, VLDLR, YWHAE, FKRP, DYNC1H1, RXYLT1, TUBA8, TUBB3,
ADGRG1, KATNB1, DISC1, LRP8, BICD2, TMTC3, TBR1, CDK5, RANBP9, TUBB4A, ASPM, TUBB2A, ARFGEF2, CRPPA, KIF5C, POMGNT2, FLNA, B3GALNT2, CDK5RAP2, KIF2A, TUBB, MCPH1, PAX6, EOMES, EMX1,
CLIP1, DCTN2, PAFAH1B3, DCLK1, BCL11B, BICD1, DCLK2, EML1, FOXG1, CRK, GID8, PAFAH1B2, CRADD, MKLN1, RTTN, POMK, ACTG1, TUBB6, DCTN1, CUX1, GMPPB, STIL, STXBP1, CNTLN, TRNP1,
AIP, PCNT, EMX2, KIF1A, NES, LARGE1, NUDCD2, ARMC8, CDKL5, TUBA4A, SATB2, LAMA2, MECP2, NRXN1, LAMB1, CEP85L, PVALB, DYNLL1, APLP2, SCN1A, CALB1, HOOK3, MACF1, APLP1, MAPRE3,
NRXN2, CALB2, TSC2, EGFLAM, ARHGAP11B, RBFOX3, GID4, PCDH19, MAP1B, CEP135, BICDL1, CDC42, WDR47, FMR1, SHH, CEP63, GHRH, FOXP2, SCN2A, TRARG1, CEP152, RHOA, RANBP10, GFAP, TMTC4,
FEZ1, DCDC2, WDR26, WDR81, PPP1R9B, KCNQ2, PHC3, SRPX2, AGRN, SUN1, TMTC1, CIB3, GAD1, DMD, SOX2, PCDH10, B4GAT1, SYNE2, DEPDC5, APBB1, CDH2, CFL1, SST, NEUROG2, DPM3,
HSPG2, CDH17, APP, MYH14, FABP7, MTOR, SPAST, CFL2, TUBGCP2, ERMARD, SHANK3, TMX2, DLX2, L1CAM, TMTC2, AUTS2, LGALS4, DCHS1, LAMC3, DIXDC1, DLG4, CLASP2, MEN1, OPHN1, ACTR10,
MAP2, NIN, RAB6A, CTNNB1, DLX5, FLRT1, UBE3A, PLEKHG6, MAEA, BDNF, PCM1, GSX2, TUBB4B, ARHGEF6, APBB2, CUX2, PRL, PQBP1, DOLK, RAB11A, TRAK1, CDKN1B, POTEF, DPM2, KATNAL1,
TSEN54, POU3F2, NUDCD3, KCNT1, TUBA1C, COL4A1, GRIN2B, PIDD1, ACTB, DPM1, ZNF335, ZIC2, HOPX, PRKAR1A, ASCL1, DMRTA2, CHD8, ASTN1, GSK3B, DSCAM, CENPE, SYNE1, MAPRE1, SCN8A, FEZF2,
DYNC1I1, IQGAP1, GRIN2A, DAB1, NUMA1, AKT1, NUMBL, FAT4, ZIC1, TSEN34, POMC, MAPK8IP3, TUBGCP4, NFASC, DPYSL2, IGF1, OLIG2, CKMT1B, KALRN, CKB, CKMT2, CKM, CCDC88A, NUMB, TUBGCP6,
RAB5A, LHX2, EGF, FXR2, KNL1, SEMA3A, KIF5A, SRGAP2C, MYO5A, SYNE4, CNTN2, PRKACB, MAPT, TRAK2, USP8, NEUROD1, RABIF, CENPF, PTPRZ1, FYN, TUBB1, DLX1, TUBA3E, ARL13B, DYNLT1,
ZW10, TBCD, GABRA1, KATNAL2, NOTCH2NLB, SPON1, CNTNAP2, SLC1A3, NUDCD1, RND2, CEP170, DNAH8, NUP133, PTEN, OFD1, AKT3, KATNA1, CALML6, SUN2, CALML4, PCDH11X, CALML3, CALM3, SYN1, CALML5,
SLC25A22, GPHN, TUBA1B, SIX3, FXR1, PARD3, PHGDH, KIFBP, PRKACA, PRKACG, SHANK2, OTX2, SMG6, BICDL2, TBCB, COPB1, GPSM2, EFHC1, SRD5A3, TUBAL3, KIAA0319, FGF2, BLOC1S2, KCNQ3, CLASRP,
NEDD1, ATAT1, DNAAF4, TSC1, TUBD1, ACTR3B, SLIT3, CLASP1, PHC1, GAPDH, TSEN2, CKAP5, KLC2, ACTR3C, RANBP2, FOXC1, BHLHA9, STMN1, SASS6, TPPP, GNAS, UTRN, LMNB2, NR2F1, SRC,
TP53, CCDC141, PIK3CA, NLGN4X, FGF8, RAB11FIP3, ROBO1, SLIT1, HTT, CHAMP1, H3C13, CRKL, KLC3, TUBA3D, LAMA1, NRG1, ADGRL2, H3-5, H3-4, BBS4, SPTAN1, SRGAP2, PARD6A, CAMSAP1, H3-3B,
NTN1, LHX6, H3C12, GABRB3, WASL, NTRK2, SH3RF1, GSX1, DYNC1LI1, CASP2, FLNC, MYO5B, GHRHR, FLNB, TMEM14B, CLIP2, RBMX, KATNBL1, NKX2-1, KIF26A, NCK2, LMNA, ATP6V0A2, TXNDC15, ILK,
SNAPIN, PLP1, ADSL, KIF21A, LIMK1, ERBB4, KIF2C, RAPGEF2, PLEK, RORB, ACTR1A, DYNC2H1, GBX2, FIGN, SLC12A5, FN1, CASP3, CABLES1, CREB1, NPY, PLEK2, KIF3A, SYNGAP1, KIF7, ARHGEF9,
FGF13, ISL1, RAPGEF1, PNPO, MYO5C, GHR, DYNLRB1, CEP83, ALG13, ROBO2, ZIC3, IPO13, USP48, CACNA1A, SRGAP3, MAGOH, NF1, TBC1D24, AP1S2, CHCHD2, ANK3, LHX5, ZNF519, TUB, SOX1,
STMN2, CTNNA2, NLGN2, FAM107A, USP9X, MPV17L, SOX3, DCDC1, RASA1, DOCK7, SCN1B, NKX2-2, NOTCH2NLA, HIC1, NEUROD6, CDK1, MYC, ETV1, CELSR3, GLI3, AFDN, LRRK2, ETV2, NPRL3, PIK3CG,
HOOK1, HAPLN1, LGI1, NBEA, PDE4A, CEP120, EEA1, LMNB1, SLC17A7, SZT2, GRB2, KIF21B, LZTS3, CEP41, MEF2C, KIF5B, TTL, DNM1, RAB3GAP1, NLGN3, PIK3CB, GABRG2, MAP6, CDH8, RAB18,
PIK3CD, AURKA, GRIA1, PLK4, IFT88, KLC1, PFN1, HDAC6, SNAP25, DBX1, ANK2, CAMSAP2, DES, TH, YWHAQ, RARS2, ZWILCH, CDK5R1, YWHAZ, IFT172, TUBB8, MAGOHB, FLRT3, CHMP1A, NEXN,
GPR161, HOOK2, NRXN3, PRUNE1, ZNF365, VRK1, CHD7, PLEC, HES5, PSEN1, PXDN, JUN, PDE4B, GCNT2, DAW1, NGF, ZNF34, IQSEC2, NEFM, EXOSC3, ALB, FOXP1, INSC, TLE1, MARK2,
RAC1, KIF24, ANKLE2, BMP4, PFN3, DICER1, SNPH, GDNF, EFNB3, NRCAM, PXDNL, FOXJ1, EMD, SYP, CACNA1C, CAMK2G, SRY, KIF11, DYNC1I2, POU3F3, DNM2, TRIM8, SLCO6A1, GOLGA2, PALMD,
EPHA4, KIF2B, PNKP, SSBP3, MAP7, MARCKS, PFN4, DIAPH3, MFSD8, AXL, SUOX, CUL5, CDH1, ZNF81, FGF10, SCN3A, TP73, NEUROG1, NLGN1, CLN5, RAB39B, DYNC1LI2, PLXNA3, SSTR5, PLA2G7,
PRRT2, KANK1, CAMK4, DMRT3, ARF6, PLXNA2, WAS, FMN2, CTU2, PPP4C, EN1, PMM2, PIGW, UGDH, PEPD, IGSF1, PSAT1, AKNA, SLC12A2, EFNA5, DBN1, CACNB4, CAPN8, ALDH7A1, LARGE2,
LMX1A, LAMC1, SHANK1, TMEM260, RAB8A, WNT3A, BCAN, TBC1D23, CHRNB2, MAPK8IP1, TOGARAM1, BHLHE22, SLC6A8, WDR89, ALG1, PIGQ, ROBO3, KRABD4, KIF13B, EPHA1, TIAM1, ARHGAP1, MLPH, FDXACB1, DCTN5,
MAP9, FGF17, YWHAB, NEFL, APPL1, BAIAP2, WWOX, SGCE, GMPPA, TGFB1, VASP, RHO, DTNBP1, SPTBN2, FGF4, CTNND2, TRAPPC11, POU3F4, NEUROG3, COL3A1, CCP110, GAP43, NSG1, DYRK1A, S100B,
PPP1R9A, DEFB124, WDFY3, CLN6, CCND2, PLXNA1, PTK2, NEFH, CXCL12, YWHAH, GAD2, SMAD9, MOCS1, LOX, ORC4, TUBGCP5, CEP290, DPAGT1, PIK3R2, PPIL1, OTX1, DLX6, SEMA6A, CAMK2A, CAPN2,
MAPK3, MARF1, SP8, OCRL, ZIC4, APOE, DIAPH1, ZNF804A, H2BC21, TOE1, EFNB1, CXCR4, SGCA, CAPZA2, DCDC2B, INPP5K, CAMSAP3, MAP3K4, VPS72, EMC1, FSCN1, KIRREL3, POU5F1, HCLS1, PLEKHM1,
ZNF674, DPY19L1, BUB1B, POU1F1, PHOX2B, CNTN4, NOVA2, ADGRL1, SCRIB, GABRD, CASK, LNX1, PRTG, CCDC63, SLC2A1, TTLL11, RMND5B, FGF9, TTLL1, USP6NL, VAMP2, SNCA, TTC21B, CEP97, DOCK1,
TBL1X, TUBG2, PLCB1, NINL, TMX1, POLG, C17orf78, MEMO1, CTTN, COL4A2, CCDC88C, FGF22
